Organism: Danio rerio
Source: Gene Ontology annotations
Aspect: biological process
Evidence codes: IBA biological aspect of ancestor; ISS sequence or structural similarity

Genes annotated directly (1):
- lmbrd2b (LMBR1 domain containing 2b): involved in, ISS; IBA

Further genes annotated to more specific terms (30):
adra1aa adra1ab adra1ba adra1d adra2a adra2c adra2da adra2db adrb2b adrb3a adrb3b drd1a drd2l drd3 drd4-rs drd4a drd5a drd5b drd6b drd7 htr1aa htr1fa htr1fb htr4 htr5aa
htr7a htr7b htr7c htr7d si:dkey-247m21.3

GO term: adrenergic receptor signaling pathway
A G protein-coupled receptor signaling pathway initiated by a ligand binding to an adrenergic receptor on the surface of a target cell, and ending with the regulation of a downstream cellular process.
Identifier: GO:0071875
Synonyms: adrenergic receptor signalling pathway; adrenoceptor signaling pathway
Parent terms: is a G protein-coupled receptor signaling pathway
Child terms with annotated genes: adenylate cyclase-activating adrenergic receptor signaling pathway (7); adenylate cyclase-inhibiting adrenergic receptor signaling pathway (30)
